# Reston ebolavirus - Reston sGP (gene: GP)

Organism: Homo sapiens
Source: Enrichr library Virus-Host PPI P-HIPSTer 2020
Set type: human proteins that interact, or are predicted to interact, with a virus or viral protein
Resource: http://phipster.org/

Genes (19):
BRCA1, CD4, CD7, CD8B, CTLA4, FN1, IGSF3, IGSF6, MPZL3, SFN, SIRPB2, TRGV3, VPREB3, YWHAB, YWHAE, YWHAG, YWHAH, YWHAQ, YWHAZ
